# hypoxanthine biosynthetic process

Organism: Bos taurus
Source: Gene Ontology annotations
Aspect: biological process
Evidence codes: IEA electronic annotation

The chemical reactions and pathways resulting in the formation of hypoxanthine, 6-hydroxy purine, an intermediate in the degradation of adenylate. Its ribonucleoside is known as inosine and its ribonucleotide as inosinate.

Genes annotated directly (1):
- PRPS1 (phosphoribosyl pyrophosphate synthetase 1): involved in, IEA

Further genes annotated to more specific terms (2):
- ADA (adenosine deaminase)
- HPRT1 (hypoxanthine phosphoribosyltransferase 1)

Identifier: GO:0046101
Synonyms: hypoxanthine anabolism; hypoxanthine biosynthesis; hypoxanthine formation; hypoxanthine synthesis
Parent terms: is a purine nucleobase biosynthetic process; is a hypoxanthine metabolic process
Child terms with annotated genes: hypoxanthine salvage (2)
